Organism: Homo sapiens
Source: Harmonizome dataset GO Biological Process Annotations 2025
Set type: biological process
Association: gene-biological process associations from curated gene annotations
Measurement: association by literature curation

Genes (290):
ACOD1, ADAMTS12, ADAMTS7, AIF1, AIM2, AKAP6, AKT1, ALOX15, ANKRD1, AQP4, ARHGEF2, ASAH1, ASAH2, ATL1, AXL, BAG4, BRCA1, CACTIN, CALM1, CAMK2A, CASP1, CBL, CCL2, CCL21, CCL3,
CCL5, CCR1, CCR2, CCR7, CD4, CD47, CD58, CDC34, CDK9, CEBPA, CHI3L1, CHUK, CIB1, CISH, CLCF1, CRHBP, CRIPTO3, CRLF1, CRLF2, CRNN, CSF1R, CSF2, CSF2RA, CSF2RB, CSF3,
CSF3R, CTSG, CX3CL1, CXCL12, CXCL8, CXCR4, DAB2IP, DAPK1, DAPK3, DCSTAMP, DOCK8, DPYSL3, DUOX1, DUOX2, DUSP12, EDA, EDA2R, EDAR, EDN2, EGR1, EPOR, EPRS1, ERBIN, EREG, F3,
FCAR, FER, FLT3, FOXC1, FOXH1, GAPDH, GAS6, GATA3, GBA1, GBP1, GBP2, GBP4, GBP5, GBP6, GBP7, GH1, GHR, GPER1, GREM2, GSDME, GSK3A, GSK3B, HAS2, HAX1, HCK,
HCLS1, HIF1A, HLA-DPA1, HMHB1, HNRNPU, HTRA2, HYAL2, HYAL3, IFI16, IFIT1, IFITM2, IFNAR1, IFNAR2, IFNB1, IFNGR1, IFNGR2, IFNK, IFNLR1, IKBKB, IL10RA, IL10RB, IL11RA, IL12RB1, IL12RB2, IL13RA1,
IL13RA2, IL16, IL18, IL1A, IL1B, IL1RAP, IL20RA, IL20RB, IL21R, IL22RA1, IL22RA2, IL23R, IL2RB, IL2RG, IL31RA, IL36A, IL36B, IL36G, IL37, IL38, IL3RA, IL4R, IL5RA, IL6, IL6R,
IL6ST, IL7, IL7R, IL9R, INPP5K, IRAK3, IRAK4, IRF1, IRF5, IRF8, IRGM, IRS1, JAK1, JAK2, JAK3, KHSRP, KIT, LDLRAP1, LEF1, LEPROT, LGALS9, LIFR, LILRA4, LILRA5, LILRA6,
LILRB4, LILRB5, LONP1, LRCH1, LRP8, MAPK11, MAPK13, MMP12, MNDA, MT1X, MT2A, MYLK3, NDUFA13, NFAT5, NFE2L2, NFKB1, NKX3-1, NLRP7, NPNT, NPRL2, NR1D1, NUMBL, OAS1, OCSTAMP, OSMR,
OXSR1, P3R3URF, PDE12, PDE1B, PDE2A, PF4, PHB1, PID1, PIK3R1, PLP2, PNPT1, POU4F1, POU4F2, PRKCA, PRLR, PTGIS, PTPN11, PTPN6, PTPRJ, PTPRT, PYCARD, PYDC5, PYHIN1, RBMX, RC3H1,
RELA, RHEX, RHOA, RIPK1, RIPOR1, RIPOR2, RO60, RPL13A, RPS3, RUFY4, SBNO2, SELPLG, SFRP1, SH2B3, SHPK, SIRPA, SIRT1, SLC12A2, SLC26A6, SMPD4, SOCS1, SOCS2, SOCS3, SOCS4, SOCS5,
SOS1, SOX9, SPAM1, ST3GAL6, STAT1, STAT3, STAT4, STAT5A, STAT5B, STAT6, STK39, SYNCRIP, TANK, TCF7, TLR2, TLR4, TNFRSF1A, TNFRSF21, TNFSF11, TPR, TRADD, TRAF6, TRIM6-TRIM34, TSLP, TYK2,
UBE2G2, UBE2K, UPF1, USP32, WNK1, WNT5A, XBP1, XCL1, YBX3, ZC3H12A, ZFAND6, ZFP36, ZFP36L1, ZFP36L2, ZNF268

Gene set: cellular response to cytokine stimulus
Any process that results in a change in state or activity of a cell (in terms of movement, secretion, enzyme production, gene expression, etc.) as a result of a cytokine stimulus. (Gene Ontology, GO_0071345)
Link: http://amigo.geneontology.org/amigo/term/GO:0071345
